response to mercury ion (GO:0046689)
Mus musculus, miEAA, GO Annotations indirect mature

microRNAs (1):
mmu-miR-590-3p
